Organism: Canis lupus familiaris
Source: Gene Ontology annotations
Aspect: molecular function
Evidence codes: IBA biological aspect of ancestor; IEA electronic annotation

Genes annotated directly (2):
- NEIL1 (nei like DNA glycosylase 1): enables, IBA; IEA
- NEIL3 (nei like DNA glycosylase 3): enables, IEA; IBA

Genes annotated directly: enables, IEA (6):
- MPG (N-methylpurine DNA glycosylase)
- MUTYH (mutY DNA glycosylase)
- NEIL2 (nei like DNA glycosylase 2)
- NTHL1 (nth like DNA glycosylase 1)
- SMUG1 (single-strand-selective monofunctional uracil-DNA glycosylase 1)
- TDG (thymine DNA glycosylase)

Further genes annotated to more specific terms (5):
MBD4, PCNA, A0A8I3PR69, OGG1, UNG

GO term: DNA N-glycosylase activity
Catalysis of the removal of damaged bases by cleaving the N-C1' glycosidic bond between the target damaged DNA base and the deoxyribose sugar. The reaction releases a free base and leaves an apurinic/apyrimidinic (AP) site.
Identifier: GO:0019104
Synonyms: DNA glycosylase activity
Parent terms: is a hydrolase activity, hydrolyzing N-glycosyl compounds; is a catalytic activity, acting on DNA
Child terms with annotated genes: mismatch base pair DNA N-glycosylase activity (4); oxidized base lesion DNA N-glycosylase activity (4); alkylbase DNA N-glycosylase activity (1); deaminated base DNA N-glycosylase activity (4)
